Organism: Mus musculus
Source: SMPDB, Enrichment Map gene sets
Note: members projected from human orthologs

Genes (28):
Alox5, Lta4h, Prxl2b, Cyp4a32, Ptgs2, Ptges, Cbr1, Tbxas1, Cyp2c65, Alox15, Ptgs1, Akr1c18, Cyp4f15, Alox12, Cyp2e1, Alox8, Ggt1, Cyp2u1, Ephx2, Ptgis, Cyp2b10, Cyp4f18, Gpx1, Cyp4f17, Ltc4s,
Cyp2j6, Ptgds, Alox12b

Pathway: Rofecoxib Action Pathway
Identifier: SMP0000087
